Organism: Drosophila melanogaster
Source: Gene Ontology annotations
Aspect: biological process
Evidence codes: IBA biological aspect of ancestor; IDA direct assay; IEA electronic annotation; IMP mutant phenotype; ISS sequence or structural similarity; NAS non-traceable author statement; TAS traceable author statement

Genes annotated directly (15):
- mus304 (mutagen-sensitive 304): involved in, IMP PMID:10733527; IEA
- RfC4 (Replication factor C subunit 4): involved in, IMP PMID:11438670
- Set8 (SET domain containing 8): involved in, IDA PMID:17227890
- lok (loki): involved in, IMP PMID:11728459; IMP PMID:17194776
- Rad1 (Radiation insensitive 1): involved in, NAS PMID:22666434; IEA; IBA
- 14-3-3epsilon (14-3-3epsilon): involved in, IMP PMID:10733527; IMP PMID:11682604
- CG9578 (uncharacterized protein): involved in, ISS
- mei-41 (meiotic 41): involved in, IMP PMID:10733527; TAS PMID:10908583; IMP PMID:17194776; IBA
- Gcn2 (Gcn2): involved in, IEA
- gpp (grappa): involved in, IBA
- timeout (timeout): involved in, IMP PMID:20153199
- Hus1-like (Hus1-like): involved in, NAS PMID:22666434; IEA
- grp (grapes): involved in, IMP PMID:10733527; IMP PMID:17194776; IMP PMID:9197245; IEA
- Rad9 (Rad9): involved in, NAS PMID:22666434; IEA
- tefu (telomere fusion): involved in, IBA

Complexes and other annotated entities (1):
- Checkpoint clamp complex: involved in, NAS PMID:22666434

Further genes annotated to more specific terms (16):
Dsor1, mus81, Rad17, Claspin, CG10177, CHES-1-like, Mnn1, CG10336, Cdk1, CG43295, Fancd2, mre11, nbs, mus101, Tctp, l(2)dtl

GO term: DNA damage checkpoint signaling
A signal transduction process that contributes to a DNA damage checkpoint.
Identifier: GO:0000077
Synonyms: DNA damage checkpoint; signal transduction involved in DNA damage checkpoint
Parent terms: is a DNA integrity checkpoint signaling; is a signal transduction in response to DNA damage
Child terms with annotated genes: mitotic DNA damage checkpoint signaling (20)
